AMOTL1 (Homo sapiens): relations recorded in curated interaction databases

AMOTL1 interacts with AFDN (BioGRID) [PMID 34079125]; ALOX5 (IntAct/BioGRID) [PMID 28514442]; AMOT (IntAct/DIP/BioGRID) [PMID 19615732, 24255178, 24366813, 24981860, 25751139, 34079125]; AMOTL2 (DIP) [PMID 25751139]; ANLN (BioGRID) [PMID 31586073]; ARID1A (HPRD) [PMID 16055720]; ARL13B (BioGRID) [PMID 35844135]; ATP5MF (BioGRID) [PMID 24981860]; BAP1 (BioGRID) [PMID 35446349]; BLTP3B (IntAct/BioGRID) [PMID 27173435]; CAD (HPRD) [PMID 16055720]; CAPZA2 (IntAct/BioGRID) [PMID 26496610]; CCDC85C (DIP) [PMID 25751139]; CDADC1 (IntAct/BioGRID) [PMID 27173435]; CFDP1 (HPRD) [PMID 16055720]; CFTR (IntAct) [PMID 36012204]; CHTF18 (HPRD) [PMID 16055720]; COBLL1 (IntAct/BioGRID) [PMID 27173435]; COG6 (IntAct/BioGRID) [PMID 28514442, 33961781]; COPS5 (IntAct) [PMID 18850735]; CPSF1 (HPRD) [PMID 16055720]; CPSF6 (HPRD) [PMID 16055720]; CSNK2A1 (BioGRID) [PMID 35271311]; CTBP2 (BioGRID) [PMID 30585266]; CTDP1 (IntAct/BioGRID) [PMID 31240132].
AMOTL1 interacts with CTNNB1 (BioGRID) [PMID 34079125]; CYLD (BioGRID) [PMID 31762063]; DAP3 (BioGRID) [PMID 24981860]; DDHD1 (IntAct/BioGRID) [PMID 27173435]; DDX3X (HPRD) [PMID 16055720]; DHX30 (HPRD) [PMID 16055720]; DIAPH1 (HPRD) [PMID 16055720]; DYNLL1 (BioGRID) [PMID 24981860, 33961781, 35271311]; DYNLL2 (BioGRID) [PMID 33961781, 35271311]; EPRS1 (HPRD) [PMID 16055720]; FAM168A (BioGRID) [PMID 33961781]; FBXO2 (BioGRID) [PMID 33961781]; FHL2 (BioGRID) [PMID 33961781]; FHL3 (IntAct/BioGRID) [PMID 26186194, 28514442, 33961781]; HECW2 (BioGRID) [PMID 24163370, 27498087]; HMBOX1 (IntAct/BioGRID) [PMID 27173435]; HNRNPK (HPRD) [PMID 16055720]; HNRNPL (HPRD) [PMID 16055720]; HNRNPU (HPRD) [PMID 16055720]; IFFO1 (IntAct/BioGRID) [PMID 27173435]; IKBKG (IntAct/BioGRID) [PMID 30561431]; KCNK3 (IntAct) [PMID 36012204]; KIF14 (BioGRID) [PMID 31586073]; KRT16 (BioGRID) [PMID 33961781]; KRT19 (BioGRID) [PMID 34079125].
AMOTL1 interacts with KTI12 (BioGRID) [PMID 33417976]; LATS1 (IntAct/DIP/BioGRID) [PMID 24255178, 25751139, 34079125]; LATS2 (DIP/BioGRID) [PMID 24255178, 25751139]; LURAP1 (BioGRID) [PMID 33961781]; MAGEA4 (IntAct/BioGRID) [PMID 26186194, 28514442, 33961781]; MAGI1 (IntAct) [PMID 28514442]; MAGI2 (IntAct) [PMID 17353931]; MOV10 (BioGRID) [PMID 22658674]; MPDZ (BioGRID) [PMID 33961781]; MRPS10 (BioGRID) [PMID 24981860]; MRPS14 (BioGRID) [PMID 24981860]; MRPS2 (BioGRID) [PMID 24981860]; MRPS23 (BioGRID) [PMID 24981860]; MRPS24 (BioGRID) [PMID 24981860]; MRPS28 (BioGRID) [PMID 24981860]; MRPS31 (BioGRID) [PMID 24981860]; MRPS35 (BioGRID) [PMID 24981860]; MRPS9 (BioGRID) [PMID 24981860]; MYZAP (HPRD) [PMID 16055720]; NEDD4 (BioGRID/HPRD) [PMID 16055720, 33961781]; NEDD4L (BioGRID) [PMID 22558212, 33058421]; NF2 (IntAct/BioGRID) [PMID 21481793, 24366813, 24981860, 26549023, 28514442, 33058421 and 1 more]; NUDT21 (HPRD) [PMID 16055720]; NXF1 (BioGRID) [PMID 22658674]; PALS1 (IntAct/BioGRID) [PMID 24366813, 28514442, 33961781].
AMOTL1 interacts with PARD3 (BioGRID) [PMID 34079125]; PATJ (IntAct) [PMID 28514442]; PKHD1 (BioGRID) [PMID 34079125]; POLR2A (HPRD) [PMID 16055720]; POLR2B (HPRD) [PMID 16055720]; POLR2C (HPRD) [PMID 16055720]; POLR2E (HPRD) [PMID 16055720]; POLR2M (HPRD) [PMID 16055720]; POLR3A (HPRD) [PMID 16055720]; PPP1CA (DIP) [PMID 25751139]; PPP1CC (BioGRID) [PMID 30344098]; PRKAA1 (DIP) [PMID 25751139]; PRKAG1 (DIP) [PMID 25751139]; PRKN (BioGRID) [PMID 35256949]; PRNP (BioGRID) [PMID 36543142]; PRPF8 (HPRD) [PMID 16055720]; PTCD3 (BioGRID) [PMID 24981860]; PTPN14 (DIP) [PMID 25751139]; RAB3IL1 (BioGRID) [PMID 26186194]; RAPGEF2 (HPRD) [PMID 16055720]; RNF146 (BioGRID) [PMID 27521426]; RNF166 (IntAct/BioGRID) [PMID 26186194, 28514442, 33961781]; RPAP2 (HPRD) [PMID 16055720]; RPAP3 (HPRD) [PMID 16055720]; RPS3A (HPRD) [PMID 16055720].
AMOTL1 interacts with SCML1 (IntAct/BioGRID) [PMID 27173435]; SHMT2 (BioGRID) [PMID 22658674]; SMARCC1 (HPRD) [PMID 16055720]; SRSF7 (HPRD) [PMID 16055720]; SUZ12 (BioGRID) [PMID 24457600]; TANK (IntAct/BioGRID) [PMID 30561431]; TEAD1 (DIP) [PMID 25751139]; TEAD2 (DIP) [PMID 25751139]; TEAD3 (DIP) [PMID 25751139]; TEAD4 (BioGRID) [PMID 26186194]; TFCP2 (BioGRID) [PMID 31501420]; THRAP3 (HPRD) [PMID 16055720]; TLK2 (IntAct/BioGRID) [PMID 27173435]; TNIP2 (IntAct/BioGRID) [PMID 27609421, 30561431]; TNKS (BioGRID) [PMID 27521426]; TNKS2 (BioGRID) [PMID 27521426]; TP53BP2 (DIP) [PMID 25751139]; URI1 (HPRD) [PMID 16055720]; USP9X (BioGRID) [PMID 28720576]; VIRMA (BioGRID) [PMID 29507755]; WBP2 (DIP/HPRD) [PMID 16055720, 25751139]; WDR70 (BioGRID) [PMID 24981860]; WWC1 (BioGRID) [PMID 28720576, 33961781]; WWOX (BioGRID) [PMID 24550385]; WWP1 (BioGRID) [PMID 31340145, 33961781].
AMOTL1 interacts with WWP2 (IntAct/BioGRID) [PMID 25071155, 26186194, 28514442, 31048545, 33961781]; WWTR1 (IntAct/BioGRID) [PMID 20972459, 26186194]; YAP1 (IntAct/DIP/BioGRID) [PMID 24255178, 24366813, 25751139, 25796446, 26933062, 28514442 and 2 more]; YBX1 (HPRD) [PMID 16055720]; YPEL5 (BioGRID) [PMID 24981860]; YWHAE (DIP/BioGRID) [PMID 25751139, 35271311]; YWHAH (DIP) [PMID 25751139]; YWHAZ (BioGRID) [PMID 35271311].
AMOTL1 is in a complex with AMOT (CORUM) [PMID 16678097]; AMOTL2 (CORUM) [PMID 16678097]; ARHGAP17 (CORUM) [PMID 16678097]; MPDZ (CORUM) [PMID 16678097]; MPP7 (CORUM) [PMID 16678097]; PALS1 (CORUM) [PMID 16678097]; PATJ (CORUM) [PMID 16678097].